pigment granule localization
Homo sapiens, Harmonizome dataset GO Biological Process Annotations

Any process in which a pigment granule is transported to, and/or maintained in, a specific location within the cell. (Gene Ontology, GO_0051875)

Link: http://amigo.geneontology.org/amigo/term/GO:0051875
Set type: biological process
Association: gene-biological process associations from curated gene annotations
Measurement: association by literature curation

Genes (27):
- ARL6 (ARF like GTPase 6)
- ASIP (agouti signaling protein)
- BBS2 (Bardet-Biedl syndrome 2)
- BBS4 (Bardet-Biedl syndrome 4)
- BBS5 (Bardet-Biedl syndrome 5)
- BBS7 (Bardet-Biedl syndrome 7)
- BLOC1S3 (biogenesis of lysosomal organelles complex 1 subunit 3)
- BLOC1S5 (biogenesis of lysosomal organelles complex 1 subunit 5)
- BLOC1S6 (biogenesis of lysosomal organelles complex 1 subunit 6)
- DCTN1 (dynactin subunit 1)
- DCTN2 (dynactin subunit 2)
- GPR143 (G protein-coupled receptor 143)
- MAP2K1 (mitogen-activated protein kinase kinase 1)
- MKKS (MKKS centrosomal shuttling protein)
- MLPH (melanophilin)
- MREG (melanoregulin)
- MYO5A (myosin VA)
- MYO7A (myosin VIIA)
- RAB11A (RAB11A, member RAS oncogene family)
- RAB11B (RAB11B, member RAS oncogene family)
- RAB17 (RAB17, member RAS oncogene family)
- RAB1A (RAB1A, member RAS oncogene family)
- RAB25 (RAB25, member RAS oncogene family)
- RAB27A (RAB27A, member RAS oncogene family)
- RAB27B (RAB27B, member RAS oncogene family)
- VPS33A (VPS33A core subunit of CORVET and HOPS complexes)
- VPS33B (VPS33B late endosome and lysosome associated)
